Organism: Homo sapiens
Source: Harmonizome dataset GO Biological Process Annotations 2025
Set type: biological process
Association: gene-biological process associations from curated gene annotations
Measurement: association by literature curation

Genes (34):
- NKX2-5 (NK2 homeobox 5)
- RBPJ (recombination signal binding protein for immunoglobulin kappa J region)
- MYH6 (myosin heavy chain 6)
- MYL2 (myosin light chain 2)
- TNNI3 (troponin I3, cardiac type)
- LRP2 (LDL receptor related protein 2)
- FOXH1 (forkhead box H1)
- NOTCH1 (notch receptor 1)
- BMPR1A (bone morphogenetic protein receptor type 1A)
- NOG (noggin)
- TGFB1 (transforming growth factor beta 1)
- FKBP1A (FKBP prolyl isomerase 1A)
- ISL1 (ISL LIM homeobox 1)
- FGFR2 (fibroblast growth factor receptor 2)
- SMAD4 (SMAD family member 4)
- MYL3 (myosin light chain 3)
- TGFB2 (transforming growth factor beta 2)
- DSPP (dentin sialophosphoprotein)
- TGFBR1 (transforming growth factor beta receptor 1)
- ZFPM2 (zinc finger protein, FOG family member 2)
- NRG1 (neuregulin 1)
- BMP10 (bone morphogenetic protein 10)
- SMAD7 (SMAD family member 7)
- RYR2 (ryanodine receptor 2)
- PROX1 (prospero homeobox 1)
- MYBPC3 (myosin binding protein C3)
- DLL4 (delta like canonical Notch ligand 4)
- TGFBR3 (transforming growth factor beta receptor 3)
- HAND1 (heart and neural crest derivatives expressed 1)
- PKP2 (plakophilin 2)
- TNNT2 (troponin T2, cardiac type)
- MYH7 (myosin heavy chain 7)
- TPM1 (tropomyosin 1)
- ENG (endoglin)

Set: ventricular cardiac muscle tissue morphogenesis
The process in which the anatomical structures of cardiac ventricle muscle is generated and organized. (Gene Ontology, GO_0055010)
Link: http://amigo.geneontology.org/amigo/term/GO:0055010
